microRNA set: GO0071363 cellular response to growth factor stimulus
Species: Rattus norvegicus
Database: miEAA, miRWalk GO mature

microRNAs (8):
- rno-let-7d-5p
- rno-miR-132-3p
- rno-miR-133a-3p
- rno-miR-145-5p
- rno-miR-146a-5p
- rno-miR-24-3p
- rno-miR-29b-3p
- rno-miR-9a-5p
